# response to cold

Organism: Rattus norvegicus
Source: Gene Ontology annotations
Aspect: biological process
Evidence codes: IBA biological aspect of ancestor; IDA direct assay; IEA electronic annotation; IEP expression pattern; ISO sequence orthology; ISS sequence or structural similarity

Any process that results in a change in state or activity of a cell or an organism (in terms of movement, secretion, enzyme production, gene expression, etc.) as a result of a cold stimulus, a temperature stimulus below the optimal temperature for that organism.

Genes annotated directly (16):
- Zfp516 (zinc finger protein 516): involved in, ISO
- Chrna7 (cholinergic receptor nicotinic alpha 7 subunit): involved in, ISO
- Lrp11 (LDL receptor related protein 11): involved in, IEA; ISO
- Trpm8 (transient receptor potential cation channel, subfamily M, member 8): acts upstream of or within, ISO | involved in, IDA PMID:11882888
- Ucp1 (uncoupling protein 1): involved in, IBA
- Ucp3 (uncoupling protein 3): involved in, IBA
- Acot11 (acyl-CoA thioesterase 11): involved in, IEA; ISO
- Hsp90aa1 (heat shock protein 90 alpha family class A member 1): involved in, ISS
- Scn11a (sodium voltage-gated channel alpha subunit 11): involved in, ISO
- Hspa2 (heat shock protein family A (Hsp70) member 2): involved in, ISS
- Cirbp (cold inducible RNA binding protein): involved in, IEA
- Trpa1 (transient receptor potential cation channel, subfamily A, member 1): acts upstream of or within, ISO | involved in, ISS; IEA; ISO
- Hspd1 (heat shock protein family D (Hsp60) member 1): involved in, ISS
- Ucp2 (uncoupling protein 2): involved in, IBA
- Jund (JunD proto-oncogene, AP-1 transcription factor subunit): involved in, IEP PMID:9037518
- Metrnl (meteorin-like, glial cell differentiation regulator): involved in, ISS; IEA; ISO

Genes annotated directly: acts upstream of or within, ISO (19):
- Lipa (lipase A, lysosomal acid type)
- Acadl (acyl-CoA dehydrogenase, long chain)
- Vgf (VGF nerve growth factor inducible)
- Adrb1 (adrenoceptor beta 1)
- Mcrip2 (MAPK regulated co-repressor interacting protein 2)
- Thra (thyroid hormone receptor alpha)
- Adrb3 (adrenoceptor beta 3)
- P2rx3 (purinergic receptor P2X 3)
- Bltp1 (bridge-like lipid transfer protein family member 1)
- Slc27a1 (solute carrier family 27 member 1)
- Acadvl (acyl-CoA dehydrogenase, very long chain)
- Agt (angiotensinogen)
- Adrb2 (adrenoceptor beta 2)
- Pcsk1n (proprotein convertase subtilisin/kexin type 1 inhibitor)
- Cdh8 (cadherin 8)
- Plac8 (placenta associated 8)
- Rbm3 (RNA binding motif protein 3)
- Tmem135 (transmembrane protein 135)
- Acadm (acyl-CoA dehydrogenase medium chain)

Further genes annotated to more specific terms (19):
Nfe2l1, Cidea, Saxo1, Dnajc3, Ces1d, Plin1, Eif2ak3, Slc9a1, Vwf, Rnf34, Lipe, Prkaa1, Prkaca, Abraxas2, Atp5f1b, Saxol1, Mb, Eif2ak4, Appl2

Identifier: GO:0009409
Parent terms: is a response to stress; is a response to temperature stimulus
Child terms with annotated genes: cold acclimation (6); response to freezing (1); cellular response to cold (19)
